Organism: Danio rerio
Source: Alliance of Genome Resources disease annotations
Evidence codes: IEA electronic annotation

Associated genes (1):
- zgc:65894 (zgc:65894): implicated via orthology, IEA based on TUBB4A (Hsa), Tubb4a (Mmu)

Disease: hypomyelinating leukodystrophy 6
A hypomyelinating leukodystrophy characterized by infant or early childhood onset of delayed motor development and gait instability, followed by extrapyramidal movement disorders, progressive spastic tetraplegia, ataxia, hypomyelination, cerebellar atrophy, and atrophy or disappearance of the putamen that has material basis in heterozygous mutation in the TUBB4A gene on chromosome 19p13.
Identifier: DOID:0060798
Synonyms: H-ABC; HABC; HLD6; hypomyelinating leukodystrophy with atrophy of the basal ganglia and cerebellum; hypomyelination with atrophy of basal ganglia and cerebellum
Parent terms: is a autosomal dominant disease; is a hypomyelinating leukodystrophy
